STK4 (serine/threonine kinase 4)
Homo sapiens, KEA3, HIPPIE library

Content: binding partners from HIPPIE

Interacting proteins (284):
CTTNBP2NL, COPA, RASSF4, MTHFD1, AURKB, SAV1, VAPB, CAD, CUL5, FHL1, DRG1, BAG2, FBXW11, MOB1B, VIM, CNKSR1, MAP1B, PIH1D1, SNX5, ARGLU1, AKT1, MCM4, RCN2, KPNB1, IQGAP2,
PAK3, HSP90B1, TIMM50, LMNA, CSRP2, CCT3, STK4, TUBA4A, ADCYAP1, IPO5, CCT7, HSPA9, TFG, HRNR, TUBAL3, CDK9, STRN3, PABPC1, GRK2, DNAJB11, PARP1, TGM3, HNRNPH3, RPL23A, BICD2,
AFG2B, MCCC2, PCBP2, THAP12, ATP2A2, CSN1S1, RPS15, RPS23, RPS2, PARVB, CCT8, IRS4, U2AF1, H1-5, BTRC, MCM3, RPLP2, RPS14, EGLN3, RPS6, FLNA, RANGAP1, MYH9, ZNF695, MYH10,
CALML5, SULT1A1, PSMA2, NEDD4, STRN, H1-2, CAND1, RPL11, MOB1A, FGFR1OP2, PIGR, GFAP, C1orf35, ATG16L2, RPL21, TCP1, PHGDH, CTNNB1, TAOK1, ACTBL2, CDK3, EEF1A2, H2AX, XRCC6, MAP2K4,
HSP90AA1, RPS26, MAP1LC3C, PRKAA1, HNRNPA2B1, SMR3B, UBB, LCN1, NEURL4, IL2RG, SLC25A5, ADCY10, RPS3A, FEN1, RPS11, SDF2, MAP1LC3B, KIF3C, GABARAPL2, SLC25A6, PSMA6, TCOF1, NHERF1, RPS13, ARF1,
MCCC1, HAL, ATAD3A, CDC37, SH3GLB2, RASSF6, XRCC5, TUBB1, RASSF1, RPS16, FLNB, JCHAIN, NEFH, CALU, RPL27A, KIF2C, COPG1, PSMD3, ATP5F1A, RPL28, TUBA1C, PSMB6, ACACA, CEP43, HSPA8,
AZGP1, RPS27A, CSE1L, COPB1, RPS4X, NUDT21, MBP, PRSS3, RPS27L, STK3, FUS, RPL37A, GAPDH, RASSF2, IPO7, MAP1S, ZNF133, FLG, TUBB4B, LAMTOR5, CLTC, HDAC6, CUL7, ILK, PCCB,
LATS1, CCT2, DNAJA1, DNAJC10, HSPA6, AIFM1, DCD, RPS27, DDX5, KIF2A, STAT1, SOD2, MOB4, RPL35, EIF3B, KIF3B, PRDX2, RPL12, AKAP12, CASP3, CCT4, H2BC21, LGALS3BP, TUBA3C, RPL38,
MSH2, CSK, ALB, XPO1, SLMAP, ARHGAP1, PC, STRN4, CCDC6, RAN, KIF2B, XPO6, HSPA2, S100A13, RPL32, RASSF5, SRP54, RPL36A, HSP90AB1, PRDX1, GTF2I, SGMS1, LTF, HDLBP, RPL4,
SNRNP200, DDX3X, MSH6, ARHGAP18, DYRK2, MCM7, ZRSR2, CCT6A, LATS2, EIF3C, SQSTM1, YWHAG, RPL23, ABL1, S100A9, MYL6, HACL2, U2AF2, C1QBP, IGHA1, RPL29, ANXA1, PCCA, TUFM, GABARAP,
HSPA5, PTBP1, MAP1LC3A, IPO4, IQGAP1, RBP2, HUWE1, FOXO1, VAPA, ELAVL1, ARF4, GABARAPL1, FLG2, DUSP9, RAB8A, HSPD1, GGCT, EIF2AK2, RPS3, CCT5, DNAJA2, STAT3, FOXO3, PKM, RASSF3,
PSMD2, CKAP5, HSPB1, TP53, TUBB6, DAXX, NUCLEOLIN, SIRT1, EPPK1
